progressive familial heart block type IA
Rattus norvegicus, Alliance of Genome Resources disease annotations

A progressive familial heart block characterized by autosomal dominant inheritance of cardiac bundle branch disorder that may progress to complete heart block that has material basis in mutation in the SCN5A gene on chromosome 3p21.

Identifier: DOID:0111074
Synonyms: PCCD; PFHB1A; PFHBIA; PROGRESSIVE FAMILIAL HEART BLOCK, TYPE 1A
Parent terms: is a autosomal dominant disease; is a Bundle-Branch Block; is a Progressive Familial Heart Block Type I
Evidence codes: IEA electronic annotation

Associated genes (1):
- Scn5a (sodium voltage-gated channel alpha subunit 5): implicated via orthology, IEA based on SCN5A (Hsa), Scn5a (Mmu)
